Organism: Homo sapiens
Source: Enrichr library Enrichr Submissions TF-Gene Coocurrence
Set type: genes that most often occur with a transcription factor in gene lists submitted by users
Resource: http://amp.pharm.mssm.edu/Enrichr

Genes (299):
ABCA1, ADAMTS1, ADM, ADRB2, AKAP12, ALCAM, ALDH1A1, ALOX5AP, ANXA1, ANXA2, ANXA3, APOE, ARHGDIB, ATF3, ATP1B1, AURKB, BAMBI, BASP1, BCL3, BCL6, BHLHE40, BTG1, BTG2, C3, CA2,
CAPG, CAV1, CCL2, CCN1, CCN2, CCND1, CCND2, CD14, CD36, CD38, CD44, CD48, CD53, CD55, CD74, CD83, CD9, CD93, CDH1, CDKN1A, CEBPA, CEBPB, CEBPD, CELSR1, CITED2,
CLU, COL4A1, COL4A2, COLEC11, CORO1A, COTL1, CRIP1, CSF1R, CSTB, CTDSP2, CTSC, CTSH, CTSS, CXCL1, CXCL10, CXCL12, CXCL2, CXCR4, CXXC5, CYBB, CYP1B1, DAB2, DDIT4, DDR2, DHRS3,
DLC1, DNPEP, DPP4, DPYSL2, DRAM1, DUSP1, DUSP5, DUSP6, EFNA1, EFNA2, EGR1, EGR2, EMP1, EMP3, ENC1, EPAS1, ERRFI1, ETS1, ETS2, ETV5, FABP5, FADS1, FCER1G, FCGR2B, FLI1,
FN1, FOS, FOSL2, FOXO1, FXYD5, G0S2, GADD45A, GADD45B, GADD45G, GATA2, GBP2, GCH1, GDF15, GLUL, GNG11, GPR183, GRN, HCK, HECA, HES1, HEY1, HLX, HMOX1, HOOK1, HOOK2,
HPGD, HSPB1, ICAM1, ID1, ID2, ID3, IER3, IER5, IFI30, IFIT2, IFIT3, IFITM1, IFITM3, IGF1, IGFBP2, IGFBP3, IGFBP4, IKZF1, IL1B, INPP5D, IQGAP2, IRF1, IRF5, IRF8, IRS2,
ITGA6, ITGB2, ITM2C, JUN, JUNB, KCTD12, KIF11, KIT, KLF2, KLF4, KLF6, LAPTM5, LCN2, LCP1, LGALS1, LGALS3, LGALS3BP, LITAF, LMO2, LPAR6, LRIG1, LSP1, LY86, LYL1, LYN,
MAFB, MAP3K8, MEF2C, MGST1, MKI67, MPEG1, MT2A, MYC, MYO1F, NCF2, NCOA3, NEDD9, NFIL3, NFKBIA, NFKBIZ, NIBAN1, NOTCH1, NR4A1, NR4A2, NRP1, OLFML3, OSER1, PCDHB16, PDGFB, PDK4,
PFKFB3, PHLDA1, PIK3AP1, PIM1, PKN1, PLAC8, PLAU, PLAUR, PLEK, PLK2, PLPP3, PLXND1, PMAIP1, POLR2D, PPARG, PRDM1, PRG2, PRKCB, PRKCH, PRNP, PRXL2A, PSMB8, PSMB9, PTGER4, PTGS1,
PTGS2, PTP4A3, PTPN6, PTPRC, PXDN, PYGL, RAC2, RASGRP3, RGCC, RGS10, RGS18, RGS2, RHOB, RRM2, RSAD2, RUNX1, S100A10, S100A4, S100A6, S100A8, S100A9, S1PR1, SAMSN1, SAT1, SDC4,
SELENOP, SERPINB8, SERPINE1, SERPINE2, SGK1, SLC15A3, SLC2A3, SLC40A1, SMAD7, SMIM29, SOAT2, SOCS2, SOCS3, SORL1, SOX4, SPARC, SPP1, SRGN, ST6GAL1, STAT1, TENT5A, TFPI, TGFBI, TGFBR2, TGM2,
THBS1, TIMP1, TIMP3, TINAGL1, TLR2, TNC, TNFAIP2, TNFAIP3, TNFRSF1B, TNFSF10, TOP2A, TRAF3, TRIB1, TSC22D3, TXNIP, TYROBP, UCP2, VCAN, VIM, VSIG2, XBP1, ZFP36, ZFP36L1, ZFP36L2

Gene set: HHEX
